Relations of Saccharomyces cerevisiae TAF10 in curated interaction databases, through Pathway Commons

TAF10 interacts with ADA2 (IntAct/BioGRID) [PMID 9674426, 11533254, 11805826, 11940675, 12052880, 12446794 and 10 more]; CCR4 (BioGRID) [PMID 29158339]; CDC73 (BioGRID) [PMID 12052880]; CHD1 (BioGRID) [PMID 15647753]; CTR9 (BioGRID) [PMID 12052880]; DSN1 (BioGRID) [PMID 21107429]; EAF1 (IntAct) [PMID 16429126]; HAP2 (IntAct) [PMID 21179020]; IMD3 (IntAct/BioGRID) [PMID 10688190]; MED1 (BioGRID) [PMID 12052880]; MED4 (IntAct/BioGRID) [PMID 12052880, 16429126]; MED6 (IntAct) [PMID 16429126]; MED7 (BioGRID) [PMID 12052880]; NAB2 (BioGRID) [PMID 19840948]; NAF1 (IntAct) [PMID 14690591]; PAF1 (BioGRID) [PMID 12052880]; SGF29 (IntAct/BioGRID) [PMID 12052880, 15506919, 16429126, 16554755, 21734642, 25441028]; TAF1 (IntAct/BioGRID) [PMID 8662725, 9154807, 10788514, 11158301, 11533254, 11940675 and 11 more]; TAF11 (IntAct/BioGRID) [PMID 9083082, 10688190, 10788514, 11533254, 11940675, 12052880 and 4 more]; TAF12 (IntAct/BioGRID) [PMID 7667272, 9674426, 10788514, 11533254, 11805826, 11940675 and 12 more]; TAF13 (IntAct/BioGRID) [PMID 10788514, 11533254, 11805826, 12052880, 12138208, 15448131 and 3 more]; TAF2 (IntAct/BioGRID) [PMID 8662725, 10788514, 11533254, 12052880, 12138208, 16429126]; TAF3 (IntAct/BioGRID) [PMID 10788514, 11238921, 11533254, 11940675, 12052880, 12093743 and 3 more]; TAF4 (IntAct/BioGRID) [PMID 10788514, 11533254, 12052880, 12138208, 12840001, 16429126 and 2 more]; TAF5 (IntAct/BioGRID) [PMID 8662725, 9674426, 9844640, 10788514, 11533254, 11585915 and 13 more].
TAF10 interacts with TAF6 (IntAct/BioGRID) [PMID 7667272, 8662725, 9674426, 10788514, 11533254, 11805826 and 13 more]; TAF7 (IntAct/BioGRID) [PMID 10788514, 11533254, 12052880, 12138208, 12215531, 12840001 and 2 more]; TAF8 (IntAct/BioGRID) [PMID 10688190, 10788514, 11238921, 11533254, 11940675, 12052880 and 4 more]; TAF9 (IntAct/BioGRID) [PMID 9674426, 9885573, 10788514, 11533254, 11805826, 11940675 and 10 more]; TRA1 (IntAct/BioGRID) [PMID 12052880, 12446794, 15506919, 16429126, 20489023, 25441028]; YAP1 (IntAct) [PMID 16429126].
TAF10 is in a complex with ADA2 (IntAct) [PMID 10422263, 12186975, 14681455, 14718168, 15260971, 15647753 and 1 more]; CHD1 (IntAct) [PMID 10422263, 12186975, 14681455, 14718168, 15260971, 15647753 and 1 more]; SGF29 (IntAct) [PMID 10422263, 12186975, 14681455, 14718168, 15260971, 15647753]; TAF1 (IntAct) [PMID 12093743, 14681455]; TAF11 (IntAct) [PMID 12093743, 14681455]; TAF12 (IntAct) [PMID 10422263, 12093743, 12186975, 14681455, 14718168, 15260971 and 2 more]; TAF13 (IntAct) [PMID 12093743, 14681455]; TAF2 (IntAct) [PMID 12093743, 14681455]; TAF3 (IntAct) [PMID 12093743, 14681455]; TAF4 (IntAct) [PMID 12093743, 14681455]; TAF5 (IntAct) [PMID 10422263, 12093743, 12186975, 14681455, 14718168, 15260971 and 2 more]; TAF6 (IntAct) [PMID 10422263, 12093743, 12186975, 14681455, 14718168, 15260971 and 2 more]; TAF7 (IntAct) [PMID 12093743, 14681455]; TAF8 (IntAct) [PMID 12093743, 14681455]; TAF9 (IntAct) [PMID 10422263, 12093743, 12186975, 14681455, 14718168, 15260971 and 2 more]; TRA1 (IntAct) [PMID 10422263, 12186975, 14681455, 14718168, 15260971, 15647753 and 1 more].